Organism: Candida albicans SC5314
Source: Gene Ontology annotations
Aspect: molecular function
Evidence codes: NAS non-traceable author statement

Genes annotated directly (3):
- CSH1 (Csh1p): enables, NAS PMID:15273122
- IFD6 (Ifd6p): enables, NAS PMID:15273122
- LPG20 (aldo-keto reductase superfamily protein): enables, NAS PMID:15273122

GO term: aryl-alcohol dehydrogenase (NAD+) activity
Catalysis of the reaction: an aromatic alcohol + NAD+ = an aromatic aldehyde + NADH + H+.
Identifier: GO:0018456
Parent terms: is a alcohol dehydrogenase (NAD+) activity
